reproductive system disease
Homo sapiens, DISEASES (Jensen lab), experiments channel; confidence from 1 to 5

A disease of anatomical entity that is located in reproductive system organs.

Identifier: DOID:15
Synonyms: genital system disease
Parent terms: is a disease of anatomical entity; is a Urogenital Diseases
Child terms with annotated genes: reproductive organ benign neoplasm (134); reproductive organ cancer (1554); female reproductive system disease (740); male reproductive system disease (1503); reproductive system neoplasm (1642)
Further genes annotated only to more specific terms: 1977

Genes annotated directly: confidence 2, TIGA (5):
- METTL2B (methyltransferase 2B, tRNA N3-cytidine)
- RBM28 (RNA binding motif protein 28)
- HILPDA (hypoxia inducible lipid droplet associated)
- IMPDH1 (inosine monophosphate dehydrogenase 1)
- PRRT4 (proline rich transmembrane protein 4)

Genes annotated directly: confidence 1, TIGA (13):
DOCK9, DUSP1, EFEMP1, ERGIC1, NEURL1B, PNPT1, RNF114, SLC15A1, SLC9A8, SNAI1, SPATA2, WDR59, ZNRF1
